Organism: Danio rerio
Source: Gene Ontology annotations
Aspect: molecular function
Evidence codes: IBA biological aspect of ancestor; IEA electronic annotation

Genes annotated directly (2):
- lig1: enables, IEA; IBA
- lig3: enables, IEA; IBA

GO term: DNA ligase (ATP) activity
Catalysis of the reaction: ATP + deoxyribonucleotide(n) + deoxyribonucleotide(m) = AMP + diphosphate + deoxyribonucleotide(n+m).
Identifier: GO:0003910
Parent terms: is a DNA ligase activity
